Organism: Homo sapiens
Source: PTMsigDB
Category: disease-associated sites curated by PhosphoSitePlus

Proteins with sites that go up (5):
- EIF6 (eukaryotic translation initiation factor 6): S235 up; PMID 21665150
- GSK3B (glycogen synthase kinase 3 beta): S9 up; PMID 20224723
- PTPN11 (protein tyrosine phosphatase non-receptor type 11): Y542 up; Y580 up; PMID 17483340
- SOCS1 (suppressor of cytokine signaling 1): Y80 up; PMID 31101761
- STAT3 (signal transducer and activator of transcription 3): K685-ac up

Proteins with sites that go down (1):
- P62805: K16-ac down

Signature: lymphoma
